Organism: Mus musculus
Source: miEAA, GO Annotations indirect mature

microRNAs (20):
mmu-miR-19b-3p, mmu-miR-21a-3p, mmu-miR-24-3p, mmu-miR-25-3p, mmu-miR-26a-5p, mmu-miR-297a-5p, mmu-miR-301b-3p, mmu-miR-329-3p, mmu-miR-34b-5p, mmu-miR-362-3p, mmu-miR-466d-5p, mmu-miR-466i-5p, mmu-miR-466k, mmu-miR-466l-5p, mmu-miR-466q, mmu-miR-743a-3p, mmu-miR-743b-3p, mmu-miR-7a-1-3p, mmu-miR-7a-2-3p, mmu-miR-96-3p

microRNA set: negative regulation of transporter activity (GO:0032410)
